hsa-let-7b-5p
Homo sapiens, Harmonizome dataset MiRTarBase microRNA Targets

Link: http://mirtarbase.mbc.nctu.edu.tw/php/detail.php?mirtid=MIRT001229
Set type: microRNA
Association: target gene-microRNA associations from low-throughput or high-throughput microRNA targeting studies
Measurement: association by data aggregation

Genes (939):
RPSA, RFFL, VPS28, UBE2Q1, HELLS, PMF1, CEMIP2, MARS2, TRUB2, DNM3, UCK1, ALG3, MT-ND2, PRKAR2A, NUP35, TPD52L2, ZNF426, PAPOLA, POLR2A, MMS22L, PRAF2, SCD, ETFA, HGS, BFSP1,
ARPP19, CHPF2, MLLT1, ERCC1, BIRC5, CUL3, CAPG, PCCB, E2F7, PIGU, MYC, RBPJ, COPG1, NOL6, GEMIN5, XPO5, PLK1, DPF2, EIF4A1, DICER1, CIZ1, WDR33, NR2E1, AGL, UBE2I,
PEX6, TTC9C, EHD4, RALGAPB, DCD, ARHGAP17, SCAMP1, SEMG2, STK38, PRIM1, ST13, PPP1R12C, SEC16A, UBE2D2, TLNRD1, NBPF15, RPAP1, MBD6, NEDD4, GALNT11, ASPSCR1, YIPF3, DLAT, MRM1, WDCP,
NUSAP1, PAPSS1, CA12, SLC25A1, GSPT1, SEC11A, DAB2IP, HADHA, E2F6, SLC25A4, ZCCHC9, ARL6IP1, KPNA6, PDP2, ARHGAP26, SLC38A2, GPHN, MIDN, NIPBL, NDRG1, ENTPD6, RNF115, CKB, CRKL, ZFHX4,
MRPS24, CCNF, NAA15, LPGAT1, GTF3C1, SLC25A19, PAFAH1B3, IGSF8, TES, ATG9A, YEATS2, PITHD1, CUL1, AGFG2, CALCOCO2, SYNE2, ZNF507, ANKZF1, HSF2, TPT1, PRPF8, LIN28A, SAFB, EIF3D, DHTKD1,
COIL, SH3PXD2A, UTP15, MED14, GAPVD1, NSMCE4A, PPID, USP22, PTGES2, HYCC1, IRF2BP2, NFKBIA, DDX28, AGO1, POLR1B, ITGB5, SH3GLB1, CKAP2, DDX20, OTULINL, DDX41, PER1, SOX9, GDE1, RRM2,
KDELR1, CBFB, POTEG, ZNF629, MARCHF6, ELOVL1, PRRC2B, ARID3B, NME6, WDR26, ERGIC3, CMC1, CPTP, NUDT19, BAZ1A, CHD3, BZW2, BCOR, PRRC2A, IGF2BP2, ATP6V0A1, MMACHC, DNAAF5, GEMIN7, NFU1,
CENPB, RNMT, LPCAT3, JAG1, ZNF805, ADCY1, ARL15, CD2BP2, PLXNB2, THBS1, HSPA8, AURKB, TMEM33, MRPL37, SMARCC1, EMC6, SLC25A24, ATE1, YTHDC1, QARS, TLN1, RPL12, QRSL1, NUP153, TRABD,
CPED1, POM121C, TMEM167A, SNRPA, CHAF1A, FARP1, MAPK1, KIAA1549, POLR2C, PPM1G, CCNG1, EFCAB14, TNPO1, GLB1, HNRNPDL, PRXL2A, LIN28B, XRN1, C11orf52, LRRC8A, EIF2B3, ACACA, SNRPE, MRPS11, IFRD1,
TUBA1C, MSI1, ERGIC2, NOMO3, BRD2, SMARCA1, RRBP1, CHD7, EEF1E1, POLR3G, AKR1A1, KHSRP, TOX3, OXNAD1, HARS1, LMAN2, SLC33A2, HGH1, STIP1, USO1, IGSF3, PDCL3, MAP7, AP3M1, CD151,
REPS1, RBM19, CHRAC1, AKAP8, MSN, MAT2B, ZNF841, DIAPH1, FSTL1, KIF1C, MT-CO3, IGHMBP2, HNRNPL, EEF1A1, E2F3, SMARCB1, DDX21, IGF2BP1, C6orf62, MTFP1, SUPT16H, CHD4, TUBA1B, UHRF1, TERF2IP,
PUS1, SCAF8, IFNB1, PCGF3, DEDD, EPB41L3, GABPB2, SP100, TNRC6B, WDR25, PSMD9, GGPS1, UGT8, MOB1A, IPO4, CLCA2, MIPEP, DBNDD2, SOX13, SEPTIN4, TJP1, SLC30A7, PDK1, RHOG, CDCA7,
SCYL1, GET3, INTS5, MYO1C, PTGFRN, FBXW2, LSG1, ATG4B, TUBGCP2, LRRC47, NAA50, PDCD11, BAG5, BGLAP, RBBP6, MT-ATP6, PIP4P1, FANCD2, SMG1, HAND1, DNAJC11, ENG, EEF2, NAA20, TRMT1,
RBFOX2, MT-CO2, TRIM24, ZC3HAV1, MOV10, SLC38A5, GAPDH, EIF2AK1, GATA6, ARHGEF5, NPTN, SRCAP, KYAT3, BCL7A, TPP2, NHERF1, COX7B, NFATC1, SEC23B, PTTG1, DCTD, CDK6, MOB1B, DNMBP, NRAS,
PLXDC2, ELMOD2, MCM4, CIAO1, NHSL1, DPYSL5, TMED5, SUMO2, CNOT1, TBC1D15, WDR55, THOC5, PFKM, NT5DC2, PVR, CCDC134, ZNF581, ABCB8, C1GALT1, ABCF1, CD81, AGO3, INTS14, CLINT1, ATXN2L,
USP54, SCML2, SPRING1, KXD1, RAI1, CBX5, ZNF687, SLC1A4, AHCTF1, VIRMA, UBA1, GPX7, CYP2J2, RPIA, CCNB2, TIMM50, DDX17, TXLNA, ASPA, CCNY, AR, CYRIB, PPRC1, TUT4, SCAMP3,
NXN, IFIT5, PDHX, MTPN, RPL18, WARS2, UBAP2L, CTPS1, FXR2, MED28, LPL, ODR4, PDCD10, CSNK1D, AARSD1, PFN1, PTPN23, ANP32E, LACTB2, FGFRL1, HCFC1, TST, TUBB, WASL, SLF2,
VWA8, CCNB1, PUM1, POP1, RDH10, NEK9, DUSP23, GYS2, WNK1, EAF1, MYCBP, ADCK2, TOR4A, PLCB3, WLS, ANAPC1, POLR3B, SSR1, EIF3C, DCAF7, CCDC71, NARS2, MANSC1, FADS2, ADNP,
IPO7, BTBD9, FNDC3A, FEN1, QKI, GFM2, RRP8, DHX57, OXA1L, FLAD1, MTRR, IPO11, APRT, OTUB1, SPRYD7, ASCC3, CBX6, SCAF4, ERO1A, SLC35F1, ATXN1L, YAP1, NAA10, DHX33, TIMM9,
CNNM3, SUPT20H, GDPD5, TMEM63B, APPL1, SPTBN2, AFF4, DCTPP1, ADRM1, TTLL12, PARVB, SPR, XYLT2, SMC1A, UBA3, AUP1, TMEM201, PIH1D1, IARS2, HK1, CKS2, BCAT1, SMARCD1, MARS1, HMGA1,
SCRN1, H1-2, ANTXR1, SYNE1, FOXK1, MED25, MIEN1, EDEM3, TUT1, HNRNPUL1, CCDC186, TOE1, MAP4, SZRD1, RRP1B, GNB1, CCNJ, CCND1, MT-ND4, UBE2M, EIF4A2, TPBG, HMGB1, WDR75, CCNA2,
MED13, PCYT2, ZNF606, ERC1, WBP11, BAHD1, ENTPD4, CHD1, ARID3A, KCNC4, NABP2, HOXD11, PGM1, ARFIP2, GYS1, SLC25A13, NFATC3, PCYT1B, CNDP2, PGRMC1, IBA57, DRAXIN, TXNL4A, ATP2A2, GSR,
CDC25A, FAM131A, CEP126, SFMBT1, MGME1, CDIPT, WDR3, GPM6B, USP14, OXR1, HMGA2, ACTB, NCOA5, KIFC1, HIPK1, NCAPD2, ZNF106, UBE2D3, ZNF207, BAZ1B, ZER1, YLPM1, SLC10A3, OSBPL10, BNIP3L,
PRPS1, RAB3GAP2, GPI, NOLC1, NSA2, ASIC1, CS, RPS24, CD99, XPO7, TENM3, ELK4, IL17RC, REEP4, L3MBTL4, DSG2, USP15, GLO1, RBM12B, IGF2BP3, DDX18, MT-ND1, IRS2, POLR1A, TPM4,
PDE12, NOP53, CYP1A2, PDS5A, HUWE1, UNC13D, MDM4, BAG6, PSD3, DSP, RPS4X, HAUS6, CSNK2A1, NUBP2, RDX, ADGRL2, RALB, PTP4A2, NDUFA10, UNC13B, SLC38A1, PSMG4, RBM22, TUBGCP3, TLCD3A,
PRKD1, MCAT, MT-ND4L, VAMP3, NSUN2, PRTG, CARHSP1, POLR2H, ALDH7A1, PAAF1, DNAJC8, DENR, GTPBP3, LLPH, TAF9B, SP1, ANKRD17, FOXRED1, TYMS, TSPAN3, BBS7, TIMM23, LRRC40, KLHL11, BRPF1,
PTGR3, SPRYD4, PDPR, ZNF3, WDR4, BCORL1, ANXA8L1, CPSF1, SLC35F6, PRDM4, GPATCH1, HNRNPF, DZIP1, INTS7, CHMP3, PXDN, KIAA1586, HTT, PABPC1, HSP90AA1, MAP7D1, YWHAZ, STIM1, DRG2, MAB21L1,
RBM12, GBF1, GNAS, GTF2I, ATP1A1, PLAGL2, DNAJC1, OCLN, ZNF148, ACTG1, FASTKD4, PSME3, ADGRG1, CLUH, USP10, RPL18A, RBM34, SDAD1, ACSL1, NUP155, DENND4B, PA2G4, MKRN2, PDGFRA, DYNC1H1,
CDKAL1, TNFSF12, CTR9, LRATD2, TAF9, FOXRED2, ABCB10, RNF40, E2F5, AFG1L, POM121, CTBP2, WDR74, CUL2, GTF3C4, WASF1, NCAPG2, NVL, MAP2K2, TBC1D13, VMA22, RNASE10, VPS51, RXRB, KCTD12,
PYCR3, EIF4G2, KDM4A, AATF, NUCKS1, NXT2, GCN1, VPS39, BIRC6, ISOC2, SLC30A1, RBFOX1, SPN, SYNGR2, POLR2L, GSK3A, PTCD1, HES1, GZF1, NAA40, MT-CO1, MRPS33, LSM6, CIAO2A, MT-ND5,
DBNL, MRM3, SIGMAR1, IPO8, SF3B1, UBXN8, SLC27A2, PAX3, CTCF, FTO, NACA, GPATCH4, MPND, ANXA8, PPARGC1A, PALD1, CLPX, NOP14, RAB10, SIKE1, UTRN, MPG, BRPF3, TIAM1, TRIM28,
HMGCS1, PPP1R16B, BMP7, TMEM65, TRIP12, TCOF1, RAP2C, PPP2R2A, INPPL1, ZC3H11A, TBC1D20, CCND3, KIDINS220, SON, ANKRD52, C5orf15, CUX1, NAA25, RCAN1, TMEM115, CDC34, GRPEL2, SETD5, ACTN4, HS2ST1,
NDUFAF7, SPCS3, ZNF652, GDF11, RRP7A, RO60, SLC25A12, NUP214, IMPDH1, PAK1, ATP6V1F, PRPF19, CCNA1, KIF2A, EP300, SPATA12, RCC1L, DOCK5, ABCC1, PHKA1, NAF1, TAB2, AMPH, NME4, DDX10,
RPP38, SNX12, MIB1, MYO1E, GYG1, LARP1, VPS41, BTG2, GATC, CDCA8, HSPA1B, NRDC, CNOT2, TSEN15, UBE2A, BAZ2A, DELE1, YWHAE, PCBP2, ADIPOR2, C5orf24, CHMP2A, NCOR1, AURKA, AGO2,
MSANTD2, STEAP3, ATXN2, TMTC3, DHX16, RHOB, AIDA, MRPL47, SMG7, SKI, LRRC41, RAB38, F2, DLC1, IDI1, NLE1, ARCN1, PEX11B, LDLR, BCAS4, PTGS2, ACP3, GALNT2, SLC25A32, PPP2R5E,
UTP6, UCK2, COPS2, SNAP23, LTA4H, PRKAA2, FLNA, HIF1A, RTCA, MIER2, CENPV, CCNK, ORC4, OSTM1, SMARCC2, RIOK3, IMPDH2, SALL2, MIOS, MCM7, MEF2C, DMD, ATAD3B, MTUS1, FLII,
RIOK2, COMMD9, TRNT1, GGCT, CACNG8, SMARCA4, INTS1, TIMCC, DHX9, DUSP12, IPCEF1, ZNF317, DDX49, ZMYM2, IP6K1, ABL1, PRDM1, DFFA, LBR, INTS11, SC5D, PIGG, ERAP2, TIMM8A, IRS4,
CCND2, H3C2, PCYT1A, CYSTM1, MTSS2, POLD2, AHCYL1, PGM3, PPP1R7, LZIC, RANBP6, ATOX1, TRAPPC1, SERBP1
